Organism: Rattus norvegicus
Source: Alliance of Genome Resources disease annotations
Evidence codes: IEA electronic annotation

Associated genes (1):
- Ift80 (intraflagellar transport 80): implicated via orthology, IEA based on IFT80 (Hsa), Ift80 (Mmu), ift80 (Dre)

Disease: asphyxiating thoracic dystrophy 2
An asphyxiating thoracic dystrophy that has material basis in homozygous mutation in the IFT80 gene on chromosome 3q25.
Identifier: DOID:0110086
Synonyms: ATD2; short-rib thoracic dysplasia 2 with or without polydactyly; SRTD2
Parent terms: is a asphyxiating thoracic dystrophy; is a autosomal recessive disease
